# MP_INCREASED_ORNITHINE_LEVEL

Organism: Mus musculus
Source: MSigDB 2026.2.Mm, Mammalian Phenotype Ontology

increase in the amount of ornithine, an amino acid only rarely found in proteins, but which is important in living organisms as an intermediate in the reactions of the urea cycle and in arginine biosynthesis

Members (5):
- Slc7a9 (solute carrier family 7 (cationic amino acid transporter, y+ system), member 9)
- Oat (ornithine aminotransferase)
- Aldh7a1 (aldehyde dehydrogenase family 7, member A1)
- Bcs1l (BCS1 homolog, ubiquinol-cytochrome c reductase complex chaperone)
- Slc3a1 (solute carrier family 3, member 1)

Exact source: MP:0030647
